# kinase activator activity

Organism: Rattus norvegicus
Source: Gene Ontology annotations
Aspect: molecular function
Evidence codes: IBA biological aspect of ancestor; IDA direct assay; IEA electronic annotation; ISO sequence orthology; ISS sequence or structural similarity

Binds to and increases the activity of a kinase, an enzyme which catalyzes of the transfer of a phosphate group, usually from ATP, to a substrate molecule.

Genes annotated directly (4):
- Eef1a1 (eukaryotic translation elongation factor 1 alpha 1): enables, ISS; ISO
- Malt1 (MALT1 paracaspase): contributes to, IEA; ISO
- Bcl10 (BCL10, immune signaling adaptor): contributes to, ISS; IBA; IEA; ISO
- Rgcc (regulator of cell cycle): enables, IDA (has input Cdk1; part of positive regulation of mitotic cell cycle) PMID:9756947

Genes annotated directly: enables, ISO (5):
Acvr2b, Atg13, Mob1b, Pik3r1, Tgfbr2

Genes annotated directly: enables, IEA; ISO (6):
Itsn1, Lamtor3, Rab29, Ranbp2, Tab1, Trem2

Further genes annotated to more specific terms (136):
- Abi1 (abl-interactor 1)
- Abl1 (ABL proto-oncogene 1, non-receptor tyrosine kinase)
- Acsl1 (acyl-CoA synthetase long-chain family member 1)
- Adipoq (adiponectin, C1Q and collagen domain containing)
- Afap1l2 (actin filament associated protein 1-like 2)
- Agap2 (ArfGAP with GTPase domain, ankyrin repeat and PH domain 2)
- Agrn (agrin)
- Ajuba (ajuba LIM protein)
- Alk (ALK receptor tyrosine kinase)
- Alkal1 (ALK and LTK ligand 1)
- Alkal2 (ALK and LTK ligand 2)
- Als2 (alsin Rho guanine nucleotide exchange factor ALS2)
- Angpt4 (angiopoietin 4)
- Areg (amphiregulin)
- Axin1 (axin 1)
- Btc (betacellulin)
- Cab39 (calcium binding protein 39)
- Cab39l (calcium binding protein 39-like)
- Calm1 (calmodulin 1)
- Calm2 (calmodulin 2)
- Calm3 (calmodulin 3)
- Camkk2 (calcium/calmodulin-dependent protein kinase kinase 2)
- Ccdc88a (coiled-coil and HOOK domain protein 88A)
- Ccl5 (C-C motif chemokine ligand 5)
- Ccnb1 (cyclin B1)
- Ccnd1 (cyclin D1)
- Ccnd2 (cyclin D2)
- Ccnd3 (cyclin D3)
- Ccnq (cyclin Q)
- Ccnt1 (cyclin T1)
- Ccnt2 (cyclin T2)
- Ccny (cyclin Y)
- Cd24 (CD24 molecule)
- Cd40lg (CD40 ligand)
- Cdk5r1 (cyclin-dependent kinase 5 regulatory subunit 1)
- Cdk5r2 (cyclin-dependent kinase 5 regulatory subunit 2)
- Cks1l (CDC28 protein kinase regulatory subunit 1-like)
- Cks2l1 (CDC28 protein kinase regulatory subunit 2 like 1)
- Cnot12 (CCR4-NOT transcription complex subunit 12)
- Dab2ip (DAB2 interacting protein)
- Daxx (death-domain associated protein)
- Dazap2 (DAZ associated protein 2)
- Dbf4 (DBF4-CDC7 kinase regulatory subunit)
- Ddx3x (DEAD-box helicase 3, X-linked)
- Dele1 (DAP3 binding cell death enhancer 1)
- Dgkq (diacylglycerol kinase, theta)
- Egf (epidermal growth factor)
- Egfr (epidermal growth factor receptor)
- ENSRNOG00000068484
- Epo (erythropoietin)
- Erbb3 (erb-b2 receptor tyrosine kinase 3)
- Ercc6 (ERCC excision repair 6, chromatin remodeling factor)
- Ereg (epiregulin)
- Etaa1 (ETAA1 activator of ATR kinase)
- Fam20a (FAM20A, golgi associated secretory pathway pseudokinase)
- Fermt2 (FERM domain containing kindlin 2)
- Gcn1 (GCN1 activator of EIF2AK4)
- Ghr (growth hormone receptor)
- Ghrl (ghrelin and obestatin prepropeptide)
- Gprc5b (G protein-coupled receptor, class C, group 5, member B)
- Gprc5c (G protein-coupled receptor, class C, group 5, member C)
- Gprc5d (G protein-coupled receptor, class C, group 5, member D)
- Grem1 (gremlin 1, DAN family BMP antagonist)
- Grm5 (glutamate metabotropic receptor 5)
- Hbegf (heparin-binding EGF-like growth factor)
- Hmgb1 (high mobility group box 1)
- Htr2a (5-hydroxytryptamine receptor 2A)
- Igf1 (insulin-like growth factor 1)
- Igf2 (insulin-like growth factor 2)
- Il6st (interleukin 6 cytokine family signal transducer)
- Insr (insulin receptor)
- Iqgap1 (IQ motif containing GTPase activating protein 1)
- Irgm (immunity-related GTPase M)
- Lgals5 (galectin 5)
- LOC100360522 (ribosomal protein P1-like)
- LOC120102505 (cyclin-dependent kinases regulatory subunit 2-like)
- LOC134486336 (ewing's tumor-associated antigen 1 homolog)
- Ltf (lactotransferrin)
- Ltk (leukocyte receptor tyrosine kinase)
- Map2k1 (mitogen activated protein kinase kinase 1)
- Map2k2 (mitogen activated protein kinase kinase 2)
- Map3k12 (mitogen activated protein kinase kinase kinase 12)
- Map3k13 (mitogen-activated protein kinase kinase kinase 13)
- Map3k20 (mitogen-activated protein kinase kinase kinase 20)
- Mapk8ip2 (mitogen-activated protein kinase 8 interacting protein 2)
- Mapre3 (microtubule-associated protein, RP/EB family, member 3)
- Mlst8 (MTOR associated protein MLST8)
- Mnat1 (MNAT1 component of CDK activating kinase)
- Mob1a (MOB kinase activator 1A)
- Mob1al1 (MOB kinase activator 1A like 1)
- Mob3a (MOB kinase activator 3A)
- Mob3c (MOB kinase activator 3C)
- Mt3 (metallothionein 3)
- Mtcp1 (mature T-cell proliferation 1)
- Nbn (nibrin)
- Nckap1l (NCK associated protein 1 like)
- Nek9 (NIMA-related kinase 9)
- Ngf (nerve growth factor)
- Nrg1 (neuregulin 1)
- P2rx7 (purinergic receptor P2X 7)
- Pak2 (p21 (RAC1) activated kinase 2)
- Parp16 (poly (ADP-ribose) polymerase family, member 16)
- Parp6 (poly (ADP-ribose) polymerase family, member 6)
- Parp8 (poly (ADP-ribose) polymerase family, member 8)
- Pde8a (phosphodiesterase 8A)
- Pik3ca (phosphatidylinositol-4,5-bisphosphate 3-kinase, catalytic subunit alpha)
- Pim1 (Pim-1 proto-oncogene, serine/threonine kinase)
- Prkaa1 (protein kinase AMP-activated catalytic subunit alpha 1)
- Prkag2 (protein kinase AMP-activated non-catalytic subunit gamma 2)
- Prkcd (protein kinase C, delta)
- Rad50 (RAD50 double strand break repair protein)
- Rgccl1 (regulator of cell cycle like 1)
- Rheb (Ras homolog, mTORC1 binding)
- Rhebl1 (RHEB like 1)
- Rictor (RPTOR independent companion of MTOR, complex 2)
- Rplp1 (ribosomal protein lateral stalk subunit P1)
- Rplp1l1 (ribosomal protein lateral stalk subunit P1 like 1)
- Rptor (regulatory associated protein of MTOR, complex 1)
- Sav1 (salvador family WW domain containing protein 1)
- Slc27a1 (solute carrier family 27 member 1)
- Spdya (speedy/RINGO cell cycle regulator family member A)
- Spry2 (sprouty RTK signaling antagonist 2)
- Stap1 (signal transducing adaptor family member 1)
- Stk11 (serine/threonine kinase 11)
- Strada (STE20 related adaptor alpha)
- Stradb (STE20 related adaptor beta)
- Taok1 (TAO kinase 1)
- Tcl1a (Tcl1 family Akt coactivator A)
- Tgfb1 (transforming growth factor, beta 1)
- Tom1l1 (target of myb1 like 1 membrane trafficking protein)
- Topbp1 (DNA topoisomerase II binding protein 1)
- Tpx2 (TPX2, microtubule nucleation factor)
- Vegfa (vascular endothelial growth factor A)
- Vldlr (very low density lipoprotein receptor)
- Wnk1 (WNK lysine deficient protein kinase 1)
- Wnt11 (Wnt family member 11)

Identifier: GO:0019209
Parent terms: is a enzyme activator activity; is a kinase regulator activity
Child terms with annotated genes: protein kinase activator activity (139)
